SARAKALIM
Homo sapiens, Probes & Drugs

Targets (4):
- ABCC8 (ATP binding cassette subfamily C member 8): opener; drug target
- ABCC9 (ATP binding cassette subfamily C member 9): opener; drug target
- KCNJ11 (potassium inwardly rectifying channel subfamily J member 11): opener; drug target
- KCNJ8 (potassium inwardly rectifying channel subfamily J member 8): opener; drug target
